Organism: Drosophila melanogaster
Source: Gene Ontology annotations
Aspect: molecular function
Evidence codes: IBA biological aspect of ancestor

Genes annotated directly (2):
- foi (fear-of-intimacy): enables, IBA
- Zip71B (Zinc/iron regulated transporter-related protein 71B): enables, IBA

Further genes annotated to more specific terms (1):
Ndae1

GO term: monoatomic cation:bicarbonate symporter activity
Enables the transfer of a solute or solutes from one side of a membrane to the other according to the reaction: monoatomic cation(out) + HCO3-(out) = monoatomic cation(in) + HCO3-(in).
Identifier: GO:0140410
Synonyms: monoatomic cation:hydrogencarbonate symporter activity
Parent terms: is a bicarbonate transmembrane transporter activity; is a solute:monoatomic cation symporter activity
Child terms with annotated genes: sodium:bicarbonate symporter activity (1)
